Organism: Homo sapiens
Source: GenCC gene-disease validity submissions

Genes (1):
- COL1A1 (collagen type I alpha 1 chain): definitive (autosomal dominant, ClinGen) PMID:3082886 PMID:6519194

Disease: COL1A1-related Ehlers-Danlos syndrome
Identifier: MONDO:0100599
